# beta-amyrin synthase activity

Organism: Arabidopsis thaliana
Source: Gene Ontology annotations
Aspect: molecular function
Evidence codes: EXP inferred from experiment; IBA biological aspect of ancestor; IDA direct assay; IEA electronic annotation

Catalysis of the reaction: (S)-2,3-epoxysqualene = beta-amyrin.

Genes annotated directly (5):
- BAS (Terpenoid cyclases family protein): enables, EXP PMID:11247608; IDA PMID:18977664; IEA; IBA
- CAMS1 (camelliol C synthase 1): enables, IDA PMID:17985917; IBA; IEA
- LUP1 (lupeol synthase 1): enables, EXP PMID:10930257; EXP PMID:11247608; IDA PMID:9883589; IEA; 1 more
- LUP2 (lupeol synthase 2): enables, IDA PMID:11247608; IEA; IBA
- LUP5 (Terpenoid cyclases family protein): enables, IBA; IEA

Genes annotated directly: enables, IBA (7):
AT1G78500, AT3G29255, BARS1, MRN1, PEN1, PEN3, THAS1

Identifier: GO:0042300
Synonyms: 2,3-oxidosqualene beta-amyrin cyclase; oxidosqualene:beta-amyrin cyclase activity
Parent terms: is a oxidosqualene cyclase activity
